normal growth on cordycepin
Schizosaccharomyces pombe, PomBase single-locus phenotype annotations

A phenotype in which vegetative cell population growth is normal (i.e. indistinguishable from wild type) in a medium containing cordycepin.

Identifier: FYPO:0002707
Synonyms: normal cell population growth in presence of cordycepin; normal cell population growth on cordycepin; normal vegetative cell population growth on cordycepin
Parent terms: is a normal vegetative cell population growth

Genes whose perturbation gives this phenotype (1):
- ado1 (adenosine kinase): ado1+ (wild_type, Overexpression, cell growth assay) PMID:12827445
